Organism: Homo sapiens
Source: Enrichr library PanglaoDB Augmented 2021
Set type: marker genes of a cell type
Resource: https://panglaodb.se/

Genes (174):
ACTA1, ACTC1, ACTN2, ADIPOQ, ADIPOR1, ADIPOR2, ADM, ADPRHL1, ALPK3, ANKRD1, AQP1, ART3, ASB10, ASB2, ASB5, ATP1A2, ATP2A2, BDNF, BMP4, C10orf71, C14orf180, CACNA1S, CAP2, CASQ1, CASQ2,
CAV3, CCN2, CD36, CKB, CKM, CKMT2, CMYA5, COL21A1, CORO6, COX6A2, COX7A1, CPT1A, CRYAB, CSRP3, CTNNA3, CTNNB1, CXCR4, DES, DHRS7C, DMD, DUSP26, EDNRA, ENO3, ENTREP1, FABP3,
FABP4, FGF2, FGF23, FHL2, FILIP1, FLNC, FMOD, FNDC5, GATA4, GATA6, GJA5, GPIHBP1, HAMP, HAND1, HAND2, HEY2, HHATL, HMGB2, HRC, HSPB2, HSPB2-C11orf52, HSPB3, HSPB6, HSPB7, HSPB8,
IL11RA, IP6K3, ITGA7, JPH2, KBTBD13, KLHL31, KLHL38, KLHL40, KLHL41, LAMA2, LDB3, LMOD1, LMOD2, LOX, MB, MFN2, MHRT, MITF, MTTP, MYBPC3, MYH6, MYH7, MYH7B, MYL1, MYL2,
MYL3, MYL4, MYL7, MYOCD, MYOM1, MYOM2, MYOZ1, MYOZ2, NEXN, NKX2-5, NMRK2, NOTCH1, NPPA, NPPB, NPPC, NRAP, OBSCN, PDE1A, PDE4D, PDLIM3, PDLIM5, PGAM2, PLN, PNMT, PPP1R3A,
PPP1R3C, PRKG1, PTH1R, PYGM, RASL12, RBM20, RBM24, RPL7P3, RRAD, RXRG, RYR2, SGCA, SGCG, SGPL1, SLC25A4, SLC5A1, SLN, SMCO1, SMPX, SMTNL2, SMYD1, SORBS1, SORBS2, SOX18, SPEG,
SRL, STC1, STRN, SYNPO2, SYNPO2L, SYPL2, TBX20, TCAP, TNNC1, TNNI1, TNNI3, TNNT2, TPM1, TRDN, TRIM54, TRIM55, TRIM63, TRPV1, TTN, TXLNB, VLDLR, XIRP1, XIRP2, ZFPM2

Gene set: Cardiomyocytes
